Organism: Xenopus tropicalis
Source: Gene Ontology annotations
Aspect: biological process
Evidence codes: IBA biological aspect of ancestor

Genes annotated directly: involved in, IBA (5):
- XB5845204 (provisional ortholog of complexin 4)
- cplx1 (complexin 1)
- cplx2 (complexin 2)
- cplx4 (complexin 4)
- lman1l (lectin, mannose-binding, 1 like)

Further genes annotated to more specific terms (14):
- doc2a (double C2 domain alpha)
- doc2b (double C2-like domains, beta)
- LOC100496796 (synaptotagmin-4)
- LOC100497338 (synaptotagmin-1)
- rph3a (rabphilin 3A)
- rph3al (rabphilin 3A like (without C2 domains))
- syt1 (synaptotagmin 1)
- syt11 (synaptotagmin 11)
- syt13 (synaptotagmin 13)
- syt2 (synaptotagmin 2)
- syt4 (synaptotagmin 4)
- syt5 (synaptotagmin 5)
- syt7 (synaptotagmin 7)
- syt8 (synaptotagmin 8)

GO term: regulation of synaptic vesicle fusion to presynaptic active zone membrane
Any process that modulates the frequency, rate or extent of synaptic vesicle fusion to the presynaptic membrane.
Identifier: GO:0031630
Synonyms: regulation of synaptic vesicle fusion to pre-synaptic membrane; regulation of synaptic vesicle fusion to presynaptic membrane
Parent terms: is a regulation of vesicle fusion; is a regulation of synaptic vesicle membrane organization
Regulates: regulates synaptic vesicle fusion to presynaptic active zone membrane
Child terms with annotated genes: positive regulation of synaptic vesicle fusion to presynaptic active zone membrane (14)
